Organism: Candida albicans SC5314
Source: Gene Ontology annotations
Aspect: cellular component
Evidence codes: IBA biological aspect of ancestor

Genes annotated directly (1):
- CAALFM_C504050WA (uncharacterized protein): is active in, IBA

GO term: endoplasmic reticulum-Golgi intermediate compartment membrane
The lipid bilayer surrounding any of the compartments of the endoplasmic reticulum (ER)-Golgi intermediate compartment system.
Identifier: GO:0033116
Synonyms: ER-Golgi intermediate compartment membrane
Parent terms: is a bounding membrane of organelle; part of endoplasmic reticulum-Golgi intermediate compartment
